# LMBR1

Organism: Homo sapiens
Source: miEAA, miRTarBase mature

microRNAs (22):
hsa-miR-21-5p, hsa-miR-2116-5p, hsa-miR-22-5p, hsa-miR-3145-5p, hsa-miR-3613-3p, hsa-miR-3646, hsa-miR-3662, hsa-miR-4506, hsa-miR-4677-5p, hsa-miR-4693-3p, hsa-miR-4698, hsa-miR-4719, hsa-miR-519d-5p, hsa-miR-548ae-3p, hsa-miR-548ah-3p, hsa-miR-548aj-3p, hsa-miR-548am-3p, hsa-miR-548aq-3p, hsa-miR-548j-3p, hsa-miR-548x-3p, hsa-miR-574-5p, hsa-miR-6867-5p
